Organism: Homo sapiens
Source: Harmonizome dataset CTD Gene-Chemical Interactions
Set type: chemical
Association: gene-chemical associations by manual literature curation
Measurement: association by literature curation

Genes (9):
- AIFM1 (apoptosis inducing factor mitochondria associated 1)
- AKT1 (AKT serine/threonine kinase 1)
- BCL2L1 (BCL2 like 1)
- CASP3 (caspase 3)
- CYCS (cytochrome c, somatic)
- NFKB1 (nuclear factor kappa B subunit 1)
- NOS2 (nitric oxide synthase 2)
- SOD2 (superoxide dismutase 2)
- TNF (tumor necrosis factor)

Gene set: 5-hydroxydecanoic acid
Link: http://ctdbase.org/detail.go?type=chem&acc=C052853
